Disease: congenital myasthenic syndrome 2C
Species: Homo sapiens
Database: Alliance of Genome Resources disease annotations
Description: A congenital myasthenic syndrome characterized by autosomal recessive inheritance of postsynaptic neuromuscular junction defects, early-onset muscle weakness, and low amplitude of the miniature endplate potential and current that has material basis in compound heterozygous mutation in the CHRNB1 gene on chromosome 17p13.
Identifier: DOID:0110680
Synonyms: CMS2C; congenital myasthenic syndrome 2C associated with acetylcholine receptor deficiency
Parent terms: is a autosomal recessive disease; is a congenital myasthenic syndrome; is a Congenital Myasthenic Syndrome, with Facial Dysmorphism, associated with Acetylcholine Receptor Deficiency
Evidence codes: IAGP association of genotype and phenotype

Associated genes (1):
- CHRNB1 (cholinergic receptor nicotinic beta 1 subunit): implicated, IAGP
